IRX5 (iroquois homeobox 5)
Homo sapiens, ChEA3 tissue library, liver

Content: genes co-expressed with the factor in samples of this tissue

Co-expressed genes (300):
ELAPOR1, TRPS1, GRAMD4P8, PROB1, CTD-2046J7.1, ITIH6, LLNLR-304A6.2, KB-1562D12.2, SYCP2, LMX1B, CELSR1, TBC1D9, GATA3, HNRNPA1P14, PRR36, TFAP2A, INPP5J, SPDEF, CELSR2, PRLR, TNRC18P1, ERBB4, CASZ1, RP11-497H16.5, PBX1,
CFAP54, GNRHR2, RP11-124L9.2, TMEM212, HERC2P8, HERC2P5, FTO, HCAR1, ARFGEF3, NUFIP2, AC012513.4, THSD4, PGR, MTCL2, PIK3R3, NEDD4, PRR12, C4orf36, ZNF107, CLSTN2, ORC4, ASB3, CYP4Z2P, ZNF609, CAPN13,
BCL2, RP11-153M7.3, ACBD7, KMT2D, EVL, BLTP2, SPC25, MLPH, PDZD2, TTC6, KRTAP4-16, ODF2L, POTEI, HIVEP3, PKNOX2, FAM222B, GSG1, MAPT, ZNF587, PHF12, CA12, TBC1D8B, ZNF552, TP53I11, PHF21B,
CYSLTR1, NKAIN1, XKR9, ESR1, RP11-557C9.1, ZNF814, RP11-88E18.1, AFF3, TMEM63C, PARP15, RP5-996D20.3, NBPF6, RP11-346M5.1, NBPF4, TLE3, SLC25A39P1, SUPT6H, ARHGAP32, ZNF91, CTD-2008P7.6, OPHN1, PATJ, SRGAP1, WDPCP, ZNF610,
RUNX1, CST9, GPR139, FAM27E2, KLHL33, FGF7P1, LA16C-431H6.6, MRTFB, ARSG, RP11-575N15.1, BRIX1P1, SIPA1L3, PXDNL, ST6GALNAC2, ARHGEF38, ARHGAP35, WNK4, RSKR, MED13L, RP11-124L9.1, RAB6C, N4BP3, IGF1R, RAD17P1, TPO,
HOXB13, RASEF, ASTN2, C1QBPP2, SYNE2, MNMIP1, ALDH3B2, HMGN1P36, WASF5P, MECP2, ZNF138, RP11-16O13.1, SDK2, CEP126, DACH1, MTND5P19, MTND5P18, TANC2, IKBKB, RGS22, ARID1A, GIT1, DPRXP4, FBXL20, ABCC11,
TESMIN, COL28A1, TEAD2, SRARP, RP13-213K19.1, BPTF, SRCAP, RP11-311D14.1, RP11-184J23.2, SPEN, TMEM268, FAM241A, ARID2, RP11-216M21.1, RERE, CPLANE1, TRAF4, HOXC6, SEPHS1P1, BMPR1B, MTND5P24, AC004813.1, OR2W6P, SSH2, DROSHA,
FSIP2, ANKRD30B, MIPOL1, MYO6, PROCA1, CDK12, SCGB2A2, MLLT6, NSD3, DISP3, BCAS1, CRACR2A, ZNF83, SLC39A6, RP11-452D2.2, HNRNPA1P57, NUP155, POLR2J3, MED1, FABP5P14, ANKMY1, GPR179, KLF8, PTPRT, SLC25A24P2,
SLC4A8, CPB1, GYG2P1, HNRNPA3P11, CHCHD3P1, HTN1, PIP4K2B, RIMS1, SERTAD4, ERBB2, ZNF808, FAM227A, C3orf52, TPSG1, MTND2P31, NHLH2, TULP4, SPTLC2, LONRF2, ZNF793, ZNF766, EP300, ATP9B, FRMPD3, RPS20P22,
KAT6B, NHSL2, BAZ2A, ZNF92, TGIF1P1, SPDYE16, MTND5P30, POLN, EEF1GP6, HOXC8, MTCYBP28, KDM4B, INSYN2A, POLR2A, NXPH1, RP11-578F21.4, RP11-483E23.2, KPNA5, TTC39A, SLC9A4, ZNF8, RP11-402K9.1, TCTN1, GRIK1, MUC16,
ARHGAP8, NCOA6, SYT1, PDGFB, PCGF2, ARHGAP40, ANKRD30A, RP11-383B24.3, RP11-543P15.1, ZNF587B, RP11-2G17.1, RP11-436M15.1, ABCC12, SIX4, SPDYE3, RP11-560O20.1, SLC35E2B, HOXC4, KMT2C, ATN1, CDKL5, RP11-62L10.1, RP11-188P8.3, SFT2D2, ARHGAP22,
MUC1, OR4K12P, YLPM1, ZMAT4, PREX1, AC017081.1, AC017081.3, RP11-434D2.9, DGKH, SLC15A2, CACNA2D2, SYTL2, ZNF98, RP11-1264N5.1, SPACA6, NEBL, ZNF385A, CYP4F23P, SULT1B1, INPP4B, GOLGA8F, NUTM2B, NCKAP5, RET, PCDHGA5
